butanal
Homo sapiens, DSigDB

Evidence: ChEMBL activity

Targets (1):
- ALDH1A1 (aldehyde dehydrogenase 1 family member A1): Potency 3548.1 nM
